Phenotype: adult antennal lobe projection neuron VM5
Species: Drosophila melanogaster
Database: FlyBase phenotype annotations (phenotypic class, or the anatomical structure affected)
Description: Adult uniglomerular antennal lobe projection neuron with dendrites that mainly innervate antennal lobe glomerulus VM5.
Identifier: FBbt:00048520
Synonyms: VM5 PN
Parent terms: is a adult uniglomerular antennal lobe projection neuron

Genes whose perturbation gives this phenotype (1):
- Fili (Fish-lips): Fili<CRISPR> PMID:31341080; Fili<CRISPR> (cell non-autonomous, somatic clone) PMID:31341080
